Organism: Homo sapiens
Source: ChEA3 tissue library, other lower GI
Content: genes co-expressed with the factor in samples of this tissue

Co-expressed genes (300):
ASH1L, BPTF, KMT2C, ANKRD17, NF1, MBD5, MACF1, ALMS1, MYCBP2, USP34, HERC1, MGA, PSMD10P1, NSD1, VPS13B, YLPM1, SCAF8, DST, HYDIN2, NEGR1, HUWE1, TAS2R3, ZBED6, CHD8, SETD2,
KDM5B, DOCK7, CPLANE1, AC109631.1, ARID1B, BIRC6, MDN1, PRKDC, BRD10, SETD5, TMEM14EP, ARID2, TP53BP1, RP11-677M14.6, FOCAD, TET2, ADGRA3, ZNF462, MYO9A, BLTP1, UBE2CP1, SYNE1, RP11-631M6.3, AC124312.1, TIGD1,
TNRC6B, LCLAT1, BAZ2B, NOPCHAP1, FAM186B, EPG5, TAS2R30, UTRN, FGF13, GADL1, RP11-539G18.1, ZNF460, RP11-486G15.1, UBR5, ZNF445, FNDC3B, DUTP7, DDX18P1, RP1-37M3.8, CLASP1, USP17L7, STARD9, DDHD1, SACK1A, KIDINS220,
RP11-274J7.3, TRIP12, FER, SBF2, SZT2, RNF138P1, RALGAPA1, TASOR2, RP11-301M17.2, THADA, RNF169, TTC3, DYNC2H1, RP11-317B17.4, ZBTB38, RP11-351O1.4, YEATS2, PBX1, ERCC6L2, ERC1, MAPK6P3, NOTCH2NLA, SMG1, SMG1P3, DDX18P5,
RP4-591B8.2, SETX, ARHGAP28, ADAM32, WDFY3, RP11-329J18.4, UBR4, PHB1P2, TTC7B, RP11-775J23.2, CLN5, FBXO15, SHOC1, PTPN2P2, TET1, KIAA0825, RP11-420A21.1, AC092881.1, ANAPC1, CHD9, SMAD2, RP11-393I2.2, DOCK1, ANKRD50, RP11-180P8.4,
RP11-1264N5.1, TAS2R13, INVS, KMT2E, FTH1P25, SPG11, RP11-453N18.1, AC104058.1, ZMYM4, NBEA, PHF3, RP11-631M21.7, AP004289.1, TBC1D5, WFDC12, TPR, RP11-680L20.1, AC008072.1, KAT6A, EXOC4, AC006994.1, MARK2P8, CACHD1, ASCC3, RP11-508N12.3,
PRDX3P4, RP11-108A14.2, UNC80, AL109923.1, RP11-157K17.5, MAP3K4, PRR14L, CBX5, RP11-432B6.1, CLDN20, SLC2A3P4, CCDC169, CDC42BPA, SHPRH, RAD17P2, PRH2, RP11-474L11.5, RP11-484L7.2, RP11-39E3.5, PTCH2, ATP6V1G1P4, USP24, AL023806.1, RTTN, RPL36AP41,
RP11-455G16.1, EP300, ATF7IP, IPO9, PBRM1, AHNAK, ICE1, CYP46A1, RAB11FIP1P1, LRP6, NBAS, AC004945.1, WDR7, NUP98, RPL7P14, TANC2, PEAK1, SEC31A, ZC3H11D, JMJD1C, TTL, ERVW-1, NFX1, CNOT1, MAGI2,
ERCC6, DYNC1H1, RP11-801G16.2, INTU, CCDC144BP, SPEN, RP11-52I18.1, ZFYVE9, COX5BP3, ARIH1, ZNF407, POFUT3, ATM, AK3P5, ATP6V0E1P1, RPS29P22, RP11-75A9.3, PSME4, MRTFB, CHD2, AC097721.1, RP11-201O14.2, ARHGEF12, SRD5A1, AC003989.3,
RP11-713H12.2, RABGAP1, RP11-95J11.1, TRAPPC3L, POMK, CLASP2, GPATCH2L, RP11-506H20.2, CTD-2554C21.2, HMCN1, PDHA1P1, RP11-809N8.6, CEP170, ZNF451, RP11-95I19.2, ITPR2, RP11-177N22.2, VPS13D, NANOGP5, RP11-5N19.3, ZNF333, RP11-182I10.2, TAS2R64P, KANSL1, C4orf17,
TPH2, ZNF532, MED13L, RP11-767N6.2, GJA6P, RP11-749H20.3, PHF20L1, BLOC1S5-TXNDC5, AP004290.1, RP11-576C12.1, CLTC, SETBP1, B4GALNT2, CYB5R4, RP11-315D13.1, RP11-536C10.3, ZNF280D, CDK13, PCM1, PRDM5, PATE4, LHFPL5, CDH11, TXNP6, AC000367.1,
NIPBL, CKAP5, DICER1, RP11-21M7.2, RPAP2, DIP2B, LRBA, PRDX2P3, HECTD1, RIMBP3, GAPVD1, RP11-451H23.1, FRY, PCDHGC5, ROBO1, HSPE1P11, NDUFA3P2, TNKS, RP11-767L7.2, SETP10, RP11-373N22.4, EIF4G3, KLHL11, STAG1, RIF1

Transcription factor: KMT2A (lysine methyltransferase 2A)
